Structure: mammary gland (part 1 of 2)
Species: Mus musculus
Database: Alliance of Genome Resources curated wild-type expression
Identifier: EMAPA:17759
Parent terms: is a integumental system gland; is a exocrine gland; part of integumental system
Child terms with annotated genes: mammary gland epithelium (45); mammary mesenchyme (33); mammary gland connective tissue (12); mammary gland duct (20); nipple (2); mammary gland alveolus (3); mammary gland smooth muscle (1)
Aspect: anatomical structure

Genes expressed here (999):
- Abcb1a: (TS28, RT-PCR)
- Abcg1: (TS28, RT-PCR)
- Abi1 (abl interactor 1): (TS28, RT-PCR)
- Acadm: (TS28, knock-in reporter) PMID:24194600
- Acap1: (TS28, knock-in reporter) PMID:24194600
- Ace: (TS28, RT-PCR)
- Ache: (TS28, RT-PCR)
- Acly: (TS28, RT-PCR) PMID:34048454
- Acrv1 (acrosomal vesicle protein 1): (TS28, RT-PCR)
- Acsl5: (TS28, knock-in reporter) PMID:24194600
- Acsm2: (TS28, knock-in reporter) PMID:24194600
- Acta1: (TS28, RT-PCR)
- Actg1: (TS28, knock-in reporter) PMID:24194600
- Ada: (TS28, RT-PCR)
- Adam23: (TS28, RT-PCR) PMID:24589776
- Adam33: (TS28, RT-PCR) PMID:11897009
- Adamts18: (TS28, RT-PCR) PMID:27638769; (TS28, knock-in reporter) PMID:24194600
- Adar (adenosine deaminase, RNA-specific): (TS28, knock-in reporter) PMID:24194600
- Adck2: (TS28, knock-in reporter) PMID:24194600
- Adcy4: (TS28, RT-PCR)
- Adcy5: (TS28, RT-PCR)
- Adcy6: (TS28, knock-in reporter) PMID:24194600
- Adipor1: (TS28, knock-in reporter) PMID:24194600
- Adipor2: (TS28, knock-in reporter) PMID:24194600
- Adk: (TS28, RT-PCR)
- Adora1: (TS28, RT-PCR)
- Adora2a: (TS28, RT-PCR)
- Adora2b: (TS28, RT-PCR)
- Adra2a: (TS28, knock-in reporter) PMID:24194600
- Adrb1: (TS28, RT-PCR)
- Afg1l: (TS28, RT-PCR) PMID:12079282
- Ager: (TS28, RT-PCR)
- Agpat1: (TS28, knock-in reporter) PMID:24194600
- Ahnak (AHNAK nucleoprotein): (TS28, knock-in reporter) PMID:24194600
- AI837181: (TS28, knock-in reporter) PMID:24194600
- Ak2: (TS28, RT-PCR)
- Akt1 (Akt serine/threonine kinase 1): (TS28, western) PMID:20194734; (TS28, immunohistochemistry) PMID:20194734; 2 more
- Akt2: (TS28, RT-PCR) PMID:12783884
- Akt3: (TS28, RT-PCR) PMID:12783884
- Alas2: (TS28, RT-PCR)
- Aldh1a3: (TS28, knock-in reporter) PMID:24194600
- Aldoa (aldolase A, fructose-bisphosphate): (TS28, knock-in reporter) PMID:24194600
- Aldoc: (TS28, knock-in reporter) PMID:24194600
- Amy: (TS28, RT-PCR)
- Ang: (TS28, knock-in reporter) PMID:24194600
- Angptl4: (TS28, knock-in reporter) PMID:24194600
- Ankfy1 (ankyrin repeat and FYVE domain containing 1): (TS28, knock-in reporter) PMID:24194600
- Antkmt: (TS28, knock-in reporter) PMID:24194600
- Anxa5: (TS28, RT-PCR)
- Ap1ar: (TS28, knock-in reporter) PMID:24194600
- Apc: (TS28, RT-PCR)
- Aph1a: (TS28, knock-in reporter) PMID:24194600
- Aplnr: (TS28, knock-in reporter) PMID:24194600
- Apoe: (TS28, RT-PCR)
- Aqp1: (TS28, knock-in reporter) PMID:24194600
- Aqp4: (TS28, RT-PCR)
- Araf (Araf proto-oncogene, serine/threonine kinase): (TS28, northern) PMID:1690378
- Arf1: (TS28, knock-in reporter) PMID:24194600
- Arg1: (TS28, RT-PCR)
- Arhgap23: (TS28, knock-in reporter) PMID:24194600
- Arhgef10: (TS28, knock-in reporter) PMID:24194600
- Arih2: (TS28, knock-in reporter) PMID:24194600
- Arpc5l: (TS28, knock-in reporter) PMID:24194600
- Arrb2: (TS28, knock-in reporter) PMID:24194600
- Art1: (TS28, RT-PCR)
- Asb8: (TS28, knock-in reporter) PMID:24194600
- Atf3: (TS28, RT-PCR); (TS28, knock-in reporter) PMID:24194600
- Atg3: (TS28, knock-in reporter) PMID:24194600
- Atn1: (TS28, knock-in reporter) PMID:24194600
- Atp2a2: (TS28, knock-in reporter) PMID:24194600
- Atp2c1: (TS28, northern) PMID:17597066
- Atp5mk: (TS28, knock-in reporter) PMID:24194600
- Atp5po: (TS28, knock-in reporter) PMID:24194600
- Atp6v0d1: (TS28, RT-PCR)
- Aurkb: (TS28, RT-PCR)
- Axin2: (TS28, RNA in situ) PMID:27203244; (TS28, knock-in reporter) PMID:27203244; 1 more
- Azgp1: (TS28, RT-PCR)
- Bad: (TS28, RT-PCR)
- Bag1: (TS28, RT-PCR)
- Baiap2 (brain-specific angiogenesis inhibitor 1-associated protein 2): (TS28, knock-in reporter) PMID:24194600
- Bak1: (TS28, RT-PCR)
- Bap1 (Brca1 associated protein 1): (TS28, RNA in situ) PMID:9528852; (TS28, northern) PMID:9528852
- Bax: (TS28, RT-PCR)
- Bcar1: (TS28, RT-PCR)
- Bcl2: (TS28, RT-PCR)
- Bcl2l1: (TS28, RT-PCR)
- Bcl6: (TS28, RT-PCR)
- Bcs1l: (TS28, knock-in reporter) PMID:24194600
- Bhlhe40: (TS28, knock-in reporter) PMID:24194600
- Bid: (TS28, RT-PCR)
- Blm (Bloom syndrome, RecQ like helicase): (TS28, northern) PMID:9808625
- Bltp1 (bridge-like lipid transfer protein family member 1): (TS28, knock-in reporter) PMID:24194600
- Bmp2: (TS28, northern) PMID:8787747
- Bmp4: (TS28, northern) PMID:8787747; (TS28, knock-in reporter) PMID:24194600
- Bmp8a: (TS28, RT-PCR)
- Bmx: (TS28, RT-PCR) PMID:11382770
- Bola1: (TS28, knock-in reporter) PMID:24194600
- Borcs6: (TS28, knock-in reporter) PMID:24194600
- Braf: (TS28, RT-PCR)
- Brca1: (TS28, RT-PCR); (TS28, northern) PMID:8563759
- Brca2: (TS28, RT-PCR)
- C1qb: (TS28, knock-in reporter) PMID:24194600
- C9orf72: (TS28, knock-in reporter) PMID:24194600
- Cacnb2: (TS28, knock-in reporter) PMID:24194600
- Cacnb3: (TS28, RT-PCR)
- Camk2a: (TS28, RT-PCR)
- Camk2b: (TS28, RT-PCR)
- Camk4: (TS28, RT-PCR)
- Casc3: (TS28, knock-in reporter) PMID:24194600
- Caskin2: (TS28, knock-in reporter) PMID:24194600
- Casp2: (TS28, RT-PCR)
- Cavin3: (TS28, knock-in reporter) PMID:24194600
- Ccdc120: (TS28, knock-in reporter) PMID:24194600
- Cck: (TS28, RT-PCR)
- Ccl9: (TS28, RT-PCR)
- Ccna2: (TS28, RT-PCR); (TS28, RT-PCR) PMID:23307470
- Ccnb1: (TS28, RT-PCR); (TS28, RT-PCR) PMID:23307470
- Ccnb2: (TS28, RT-PCR) PMID:23307470
- Ccnd1: (TS28, RNA in situ) PMID:10380928; (TS28, RT-PCR); 1 more
- Ccnd2: (TS28, RT-PCR)
- Ccnd3: (TS28, RNA in situ) PMID:10380928
- Ccndbp1 (cyclin D-type binding-protein 1): (TS28, RT-PCR)
- Ccne2: (TS28, RT-PCR) PMID:23307470
- Ccng1: (TS28, RT-PCR)
- Ccnt2 (cyclin T2): (TS28, knock-in reporter) PMID:24194600
- Ccny: (TS28, RNA in situ) PMID:27203244; (TS28, western) PMID:27203244; 1 more
- Ccnyl1: (TS28, RNA in situ) PMID:27203244; (TS28, western) PMID:27203244; 2 more
- Ccr2: (TS28, RT-PCR)
- Ccr5: (TS28, RT-PCR)
- Cd14: (TS28, RT-PCR)
- Cd2: (TS28, RT-PCR)
- Cd22 (CD22 antigen): (TS28, RT-PCR)
- Cd247: (TS28, RT-PCR)
- Cd248: (TS28, RT-PCR) PMID:11489895
- Cd27: (TS28, RT-PCR)
- Cd38: (TS28, RT-PCR)
- Cd4: (TS28, RT-PCR)
- Cd40: (TS28, RT-PCR)
- Cd44: (TS28, RT-PCR) PMID:8702806; (TS28, RT-PCR)
- Cd47: (TS28, RT-PCR)
- Cd53: (TS28, RT-PCR)
- Cd55: (TS28, RT-PCR)
- Cd7: (TS28, RT-PCR)
- Cd79b: (TS28, RT-PCR)
- Cd8a: (TS28, RT-PCR)
- Cd8b1: (TS28, RT-PCR)
- Cdan1: (TS28, knock-in reporter) PMID:24194600
- Cdc14a: (TS28, knock-in reporter) PMID:24194600
- Cdc34: (TS28, knock-in reporter) PMID:24194600
- Cdc42: (TS28, RT-PCR)
- Cdca5: (TS28, knock-in reporter) PMID:24194600
- Cdh1: (TS28, RT-PCR)
- Cdk5: (TS28, RT-PCR)
- Cdkn1a: (TS28, knock-in reporter) PMID:24194600
- Cdx2: (TS28, RT-PCR)
- Cebpd: (TS28, RT-PCR) PMID:12175512
- Cebpz: (TS28, RT-PCR)
- Cel (carboxyl ester lipase): (TS28, RT-PCR)
- Celf1: (TS28, western) PMID:11158314
- Celf2: (TS28, western) PMID:11158314
- Celf4 (CUGBP, Elav-like family member 4): (TS28, western) PMID:11158314
- Cep126: (TS28, knock-in reporter) PMID:24194600
- Cep250: (TS28, RT-PCR)
- Cep83: (TS28, knock-in reporter) PMID:24194600
- Ces4a: (TS28, knock-in reporter) PMID:24194600
- Cfi: (TS28, RT-PCR)
- Cftr: (TS28, RT-PCR)
- Chd4: (TS28, knock-in reporter) PMID:24194600
- Chdh: (TS28, knock-in reporter) PMID:24194600
- Chic2: (TS28, knock-in reporter) PMID:24194600
- Chtf18: (TS28, knock-in reporter) PMID:24194600
- Chuk: (TS28, RT-PCR)
- Cidec: (TS28, RT-PCR)
- Cited1: (TS28, northern) PMID:12504852; (TS28, immunohistochemistry) PMID:12504852; 1 more
- Cited2: (TS28, northern) PMID:12504852
- Cited4: (TS28, northern) PMID:12504852; (TS28, immunohistochemistry) PMID:12504852; 2 more
- Ciz1: (TS28, RT-PCR) PMID:22366453
- Clca3a1: (TS28, RT-PCR) PMID:11483609
- Clca3a2: (TS28, RT-PCR) PMID:11483609
- Clcc1: (TS28, knock-in reporter) PMID:24194600
- Cldn12: (TS28, knock-in reporter) PMID:24194600
- Clgn: (TS28, RT-PCR)
- Clpx: (TS28, knock-in reporter) PMID:24194600
- Cmklr2 (chemerin chemokine-like receptor 2): (TS28, RT-PCR) PMID:24589776
- Cmtr2: (TS28, knock-in reporter) PMID:24194600
- Cnbp: (TS28, RT-PCR); (TS28, knock-in reporter) PMID:24194600
- Cnppd1: (TS28, knock-in reporter) PMID:24194600
- Cnr1: (TS28, RT-PCR)
- Col18a1: (TS28, knock-in reporter) PMID:24194600
- Col3a1: (TS28, immunohistochemistry) PMID:11283268
- Col4a1 (collagen, type IV, alpha 1): (TS28, RT-PCR)
- Comt: (TS28, knock-in reporter) PMID:24194600
- Coq2: (TS28, knock-in reporter) PMID:24194600
- Cox15: (TS28, knock-in reporter) PMID:24194600
- Cox4i1: (TS28, RT-PCR)
- Cp: (TS28, western) PMID:20685892; (TS28, RT-PCR)
- Cr1l (complement C3b/C4b receptor 1 like): (TS28, RT-PCR)
- Crhr2: (TS28, RT-PCR) PMID:15514029
- Crip1: (TS28, RT-PCR)
- Cript: (TS28, knock-in reporter) PMID:24194600
- Csf1: (TS28, RT-PCR) PMID:20504948
- Csf1r: (TS28, RT-PCR) PMID:20504948
- Csn1s1: (TS28, RT-PCR)
- Csn2 (casein beta): (TS28, RT-PCR); (TS28, northern) PMID:8787747; 1 more
- Csnk2a1: (TS28, RT-PCR)
- Ctcf (CCCTC-binding factor): (TS28, RT-PCR)
- Ctdsp1: (TS28, knock-in reporter) PMID:24194600
- Ctnnb1: (TS28, RT-PCR)
- Cul4a: (TS28, knock-in reporter) PMID:24194600
- Cxcl12: (TS28, knock-in reporter) PMID:24194600; (TS28, RT-PCR)
- Cybb (cytochrome b-245, beta polypeptide): (TS28, RT-PCR)
- Cyp2e1: (TS28, knock-in reporter) PMID:24194600
- Cyp7b1 (cytochrome P450, family 7, subfamily b, polypeptide 1): (TS28, RT-PCR)
- Dad1 (defender against cell death 1): (TS28, RT-PCR)
- Dag1: (TS28, RT-PCR)
- Dapk1: (TS28, knock-in reporter) PMID:24194600
- Dbn1: (TS28, knock-in reporter) PMID:24194600
- Dctn2: (TS28, knock-in reporter) PMID:24194600
- Ddr1: (TS28, western) PMID:11283268
- Ddx39a: (TS28, knock-in reporter) PMID:24194600
- Ddx3x: (TS28, RT-PCR)
- Dennd2d: (TS28, knock-in reporter) PMID:24194600
- Dgcr2: (TS28, RT-PCR)
- Dhh: (TS28, RT-PCR)
- Dhx16: (TS28, knock-in reporter) PMID:24194600
- Dhx30: (TS28, knock-in reporter) PMID:24194600
- Dip2a: (TS28, RT-PCR) PMID:20861081
- Dixdc1: (TS28, northern) PMID:15857680; (TS28, RT-PCR) PMID:15857680
- Dkk1: (TS28, RT-PCR) PMID:10495270
- Dkk2: (TS28, RT-PCR) PMID:10495270
- Dkk3: (TS28, RT-PCR) PMID:10495270
- Dlg5: (TS28, knock-in reporter) PMID:24194600
- Dmap1: (TS28, knock-in reporter) PMID:24194600
- Dnaja1: (TS28, knock-in reporter) PMID:24194600
- Dnajb12: (TS28, knock-in reporter) PMID:24194600
- Dnajc14: (TS28, knock-in reporter) PMID:24194600
- Dnajc2: (TS28, RT-PCR)
- Dnajc3: (TS28, RT-PCR)
- Dnttip1: (TS28, knock-in reporter) PMID:24194600
- Dpm3: (TS28, knock-in reporter) PMID:24194600
- Dram1: (TS28, knock-in reporter) PMID:24194600
- Dram2: (TS28, knock-in reporter) PMID:24194600
- Drd1: (TS28, RT-PCR)
- Drd2: (TS28, RT-PCR)
- Drd3: (TS28, RT-PCR)
- Drd4 (dopamine receptor D4): (TS28, RT-PCR)
- Drd5: (TS28, RT-PCR)
- Drp2: (TS28, RT-PCR)
- Dsc2: (TS28, RT-PCR)
- Dst: (TS28, knock-in reporter) PMID:24194600
- Dvl2: (TS28, RT-PCR); (TS28, RNase protection) PMID:8887313
- Dvl3: (TS28, RT-PCR)
- Eaf2: (TS28, northern) PMID:14517999
- Eda2r: (TS28, RT-PCR) PMID:14749376
- Edn1: (TS28, RT-PCR)
- Ednra: (TS28, knock-in reporter) PMID:24194600
- Eef1a1: (TS28, RT-PCR)
- Eef1a2: (TS28, RT-PCR)
- Eef1akmt2: (TS28, knock-in reporter) PMID:24194600
- Eef1b2: (TS28, RT-PCR) PMID:24589776
- Efcab14: (TS28, knock-in reporter) PMID:24194600
- Efemp1: (TS28, knock-in reporter) PMID:24194600
- Efs: (TS28, RT-PCR)
- Egf: (TS28, RT-PCR)
- Ei24: (TS28, RT-PCR)
- Eif3e: (TS28, northern) PMID:7853537; (TS28, western) PMID:9260927
- Eif4h (eukaryotic translation initiation factor 4H): (TS28, knock-in reporter) PMID:24194600
- Elavl1: (TS28, knock-in reporter) PMID:24194600
- Elavl2: (TS28, RT-PCR)
- Elf5: (TS28, northern) PMID:9840936; (TS28, RT-PCR) PMID:17938949; 1 more
- Elof1: (TS28, knock-in reporter) PMID:24194600
- Emc8: (TS28, knock-in reporter) PMID:24194600
- Emg1: (TS28, knock-in reporter) PMID:24194600
- En1: (TS28, RT-PCR)
- En2: (TS28, RT-PCR)
- Eno2: (TS28, RT-PCR)
- Eno3: (TS28, RT-PCR)
- Epas1: (TS28, knock-in reporter) PMID:24194600
- Ephb4: (TS28, RT-PCR)
- Eps8: (TS28, RT-PCR) PMID:14565974
- Eps8l1 (EPS8 signaling adaptor L1): (TS28, RT-PCR) PMID:14565974
- Eps8l2: (TS28, RT-PCR) PMID:14565974
- Erbb2: (TS28, RT-PCR); (TS28, RT-PCR) PMID:23307470
- Erbb3 (erb-b2 receptor tyrosine kinase 3): (TS28, RT-PCR)
- Erf: (TS28, knock-in reporter) PMID:24194600
- Esr1: (TS28, RT-PCR) PMID:23307470; (TS28, RT-PCR); 1 more
- Esrra: (TS28, knock-in reporter) PMID:24194600
- Esyt2: (TS28, knock-in reporter) PMID:24194600
- Evi2b: (TS28, knock-in reporter) PMID:24194600
- Exosc8: (TS28, knock-in reporter) PMID:24194600
- Ezh2: (TS28, RT-PCR)
- Ezr: (TS28, RT-PCR)
- F7: (TS28, RT-PCR)
- F8: (TS28, RT-PCR)
- Fabp3: (TS28, RT-PCR); (TS28, northern) PMID:7956838; 1 more
- Fabp6: (TS28, RT-PCR)
- Fadd: (TS28, RT-PCR)
- Faf1: (TS28, RT-PCR)
- Fam120b: (TS28, knock-in reporter) PMID:24194600
- Fam13b: (TS28, knock-in reporter) PMID:24194600
- Fanca: (TS28, northern) PMID:11918676; (TS28, western) PMID:11918676
- Fancg: (TS28, western) PMID:11918676; (TS28, northern) PMID:11918676
- Fas: (TS28, RT-PCR)
- Fasl: (TS28, RT-PCR)
- Fasn: (TS28, RT-PCR) PMID:34048454
- Fastkd5: (TS28, knock-in reporter) PMID:24194600
- Fbp2: (TS28, RT-PCR)
- Fbxo11: (TS28, knock-in reporter) PMID:24194600
- Fbxo30: (TS28, knock-in reporter) PMID:24194600
- Fcgbp: (TS28, knock-in reporter) PMID:24194600
- Fdxacb1: (TS28, knock-in reporter) PMID:24194600
- Fgd1: (TS28, RT-PCR)
- Fgf1: (TS28, RT-PCR) PMID:8170478; (TS28, northern) PMID:8170478
- Fgf2: (TS28, RT-PCR) PMID:8170478; (TS28, northern) PMID:8170478
- Fgf4: (TS28, northern) PMID:8170478
- Fgf7: (TS28, northern) PMID:8170478
- Fgfr1: (TS28, RT-PCR)
- Fhit: (TS28, western) PMID:16864578
- Fitm2: (TS28, knock-in reporter) PMID:24194600
- Fkbp5: (TS28, RT-PCR)
- Flcn: (TS28, RT-PCR) PMID:19850877
- Flot2: (TS28, RT-PCR)
- Flt1 (FMS-like tyrosine kinase 1): (TS28, RT-PCR)
- Fndc3b: (TS28, knock-in reporter) PMID:24194600
- Fnta (farnesyltransferase, CAAX box, alpha): (TS28, RT-PCR); (TS28, knock-in reporter) PMID:24194600
- Fos: (TS28, RT-PCR)
- Foxa1: (TS28, immunohistochemistry) PMID:15567715
- Foxo1: (TS28, knock-in reporter) PMID:24194600
- Foxp1: (TS28, knock-in reporter) PMID:24194600
- Fpgs: (TS28, RT-PCR)
- Fras1: (TS28, RT-PCR) PMID:17462874
- Frem1: (TS28, RT-PCR) PMID:17462874
- Frem2: (TS28, RT-PCR) PMID:17462874
- Frk: (TS28, RT-PCR)
- Fstl1: (TS28, RT-PCR) PMID:20861081
- Fth1: (TS28, knock-in reporter) PMID:24194600
- Furin: (TS28, knock-in reporter) PMID:24194600
- Fzd2 (frizzled class receptor 2): (TS28, knock-in reporter) PMID:24194600
- G6pdx: (TS28, RT-PCR) PMID:9169132
- Gabarapl2: (TS28, knock-in reporter) PMID:24194600
- Gad1: (TS28, RT-PCR)
- Gal: (TS28, RT-PCR)
- Gas1: (TS28, RT-PCR)
- Gcdh: (TS28, RT-PCR)
- Gck: (TS28, RT-PCR)
- Gcsam: (TS28, RT-PCR)
- Gdnf: (TS28, RT-PCR)
- Gfod1 (glucose-fructose oxidoreductase domain containing 1): (TS28, knock-in reporter) PMID:24194600
- Gfpt1: (TS28, knock-in reporter) PMID:24194600
- Ghr: (TS28, RT-PCR); (TS28, RNase protection) PMID:7835269
- Ghrh: (TS28, RT-PCR)
- Gimap8 (GTPase, IMAP family member 8): (TS28, knock-in reporter) PMID:24194600
- Gjb3 (gap junction protein, beta 3): (TS28, knock-in reporter) PMID:24194600
- Gjc1 (gap junction protein, gamma 1): (TS28, knock-in reporter) PMID:24194600
- Gla: (TS28, RT-PCR)
- Glrp1: (TS28, RT-PCR)
- Gnb1: (TS28, RT-PCR)
- Golga7: (TS28, knock-in reporter) PMID:24194600
- Gpat4: (TS28, northern) PMID:16449762
- Gpr156: (TS28, knock-in reporter) PMID:24194600
- Gpr19: (TS28, RT-PCR)
- Gpr20: (TS28, knock-in reporter) PMID:24194600
- Gpr65: (TS28, RT-PCR)
- Gpr83: (TS28, RT-PCR)
- Gpr87: (TS28, knock-in reporter) PMID:24194600
- Gpsm1: (TS28, knock-in reporter) PMID:24194600
- Gpx1: (TS28, knock-in reporter) PMID:24194600
- Gpx3: (TS28, knock-in reporter) PMID:24194600
- Grb2: (TS28, RT-PCR)
- Gria1: (TS28, RT-PCR)
- Gria2: (TS28, RT-PCR)
- Grid1: (TS28, RT-PCR)
- Gsdme: (TS28, RT-PCR)
- Gstt2: (TS28, RT-PCR)
- H2-D1: (TS28, RT-PCR)
- H2-DMa: (TS28, RT-PCR)
- H2-DMb1: (TS28, RT-PCR)
- H3f3b: (TS28, knock-in reporter) PMID:24194600
- Hadh: (TS28, RT-PCR)
- Hars1: (TS28, RT-PCR)
- Hccs: (TS28, RT-PCR)
- Hdac10: (TS28, knock-in reporter) PMID:24194600
- Heg1: (TS28, knock-in reporter) PMID:24194600
- Hemgn: (TS28, knock-in reporter) PMID:24194600
- Hephl1: (TS28, western) PMID:20685892
- Herpud2: (TS28, knock-in reporter) PMID:24194600
- Heyl: (TS28, knock-in reporter) PMID:24194600
- Hgf: (TS28, RT-PCR)
- Hif1an: (TS28, western) PMID:20399150
- Hint1: (TS28, western) PMID:9770345
- Hmbs: (TS28, knock-in reporter) PMID:24194600
- Hmgcr: (TS28, RT-PCR) PMID:34048454
- Hoxa10: (TS28, RT-PCR)
- Hoxa2: (TS28, RT-PCR)
- Hoxa5: (TS28, RT-PCR)
- Hoxa6: (TS28, RT-PCR)
- Hoxa7: (TS28, RT-PCR)
- Hoxa9: (TS28, RT-PCR) PMID:9892669
- Hoxb5 (homeobox B5): (TS28, RT-PCR)
- Hoxb6: (TS28, RT-PCR)
- Hoxb9: (TS28, RT-PCR); (TS28, RT-PCR) PMID:9892669
- Hoxc10: (TS28, RT-PCR)
- Hoxc6: (TS28, RT-PCR)
- Hoxc8: (TS28, RT-PCR)
- Hoxc9: (TS28, RT-PCR)
- Hoxd3: (TS28, RT-PCR)
- Hoxd9: (TS28, RT-PCR); (TS28, RT-PCR) PMID:9892669
- Hsd17b2: (TS28, northern) PMID:9224647
- Hsd17b4: (TS28, northern) PMID:9224647
- Hsf1: (TS28, knock-in reporter) PMID:24194600
- Hspa1l: (TS28, RT-PCR)
- Hspa4l (heat shock protein 4 like): (TS28, RT-PCR)
- Hspa5: (TS28, RT-PCR)
- Hspb1 (heat shock protein family B (small) member 1): (TS28, knock-in reporter) PMID:24194600; (TS28, RT-PCR)
- Hspg2: (TS28, RT-PCR)
- Hsph1: (TS28, RT-PCR)
- Htr1a: (TS28, RT-PCR)
- Htr1b: (TS28, RT-PCR)
- Htr1d: (TS28, RT-PCR); (TS28, knock-in reporter) PMID:24194600
- Htr1f: (TS28, RT-PCR)
- Htr2a: (TS28, RT-PCR)
- Htr2b: (TS28, RT-PCR)
- Htr2c: (TS28, RT-PCR)
- Htr3a: (TS28, RT-PCR)
- Htr7: (TS28, RT-PCR)
- Hus1: (TS28, northern) PMID:10395797
- Id1: (TS28, RT-PCR)
- Idh1: (TS28, RT-PCR) PMID:34048454; (TS28, western) PMID:25218477
- Idh2 (isocitrate dehydrogenase 2 (NADP+), mitochondrial): (TS28, RT-PCR)
- Ifng: (TS28, knock-in reporter) PMID:24194600
- Igf1r: (TS28, RT-PCR)
- Igf2: (TS28, RT-PCR)
- Igf2r: (TS28, RT-PCR)
- Igfbp7: (TS28, RT-PCR)
- Igh-8: (TS28, RT-PCR)
- Igh-V7183: (TS28, RT-PCR)
- Igkc: (TS28, RT-PCR)
- Ikzf5: (TS28, knock-in reporter) PMID:24194600
- Il2rg: (TS28, RT-PCR)
- Il33: (TS28, knock-in reporter) PMID:24194600
- Il34: (TS28, RT-PCR) PMID:20504948
- Il6st: (TS28, knock-in reporter) PMID:24194600
- Ilk: (TS28, knock-in reporter) PMID:24194600; (TS28, RT-PCR)
- Ilrun: (TS28, knock-in reporter) PMID:24194600
- Inhbb: (TS28, knock-in reporter) PMID:24194600
- Inpp5e: (TS28, knock-in reporter) PMID:24194600
- Ints12: (TS28, knock-in reporter) PMID:24194600
- Ipo8: (TS28, knock-in reporter) PMID:24194600
- Irf9: (TS28, RT-PCR)
- Irgm1: (TS28, RT-PCR)
- Irs1: (TS28, RT-PCR)
- Irx1: (TS28, knock-in reporter) PMID:24194600
- Isca1 (iron-sulfur cluster assembly 1): (TS28, knock-in reporter) PMID:24194600
- Itga2: (TS28, RT-PCR)
- Itga4 (integrin alpha 4): (TS28, RT-PCR)
- Itga5: (TS28, RT-PCR)
- Itga6: (TS28, RT-PCR)
- Itga7: (TS28, RT-PCR)
- Itgb1: (TS28, RT-PCR)
- Itgb2: (TS28, RT-PCR)
- Itgb4: (TS28, RT-PCR)
- Itgb5: (TS28, RT-PCR)
- Iws1: (TS28, immunohistochemistry) PMID:30208029
- Izumo1r: (TS28, RT-PCR) PMID:11111049
- Jag2: (TS28, knock-in reporter) PMID:24194600
- Jak1: (TS28, RT-PCR)
- Jak2: (TS28, RT-PCR)
- Jak3: (TS28, RT-PCR)
- Jun: (TS28, RT-PCR)
- Junb (jun B proto-oncogene, AP-1 transcription factor subunit): (TS28, knock-in reporter) PMID:24194600
- Jund: (TS28, RT-PCR)
- Jup: (TS28, knock-in reporter) PMID:24194600; (TS28, RT-PCR)
- Kcnab2: (TS28, RT-PCR)
- Kcnb1: (TS28, knock-in reporter) PMID:24194600
- Kcnh1: (TS28, RT-PCR)
- Kcnj12: (TS28, RT-PCR)
- Kcnj2: (TS28, RT-PCR)
- Kcnj5: (TS28, RT-PCR)
- Kcnma1: (TS28, RT-PCR); (TS28, RT-PCR) PMID:16081418
- Kdm5b: (TS28, western) PMID:14516692; (TS28, northern) PMID:14516692
- Kdr (kinase insert domain protein receptor): (TS28, RT-PCR)
- Kif1b: (TS28, knock-in reporter) PMID:24194600
- Kif3c: (TS28, knock-in reporter) PMID:24194600
- Klf3: (TS28, RT-PCR)
- Klf7: (TS28, knock-in reporter) PMID:24194600
- Klf9: (TS28, knock-in reporter) PMID:24194600
- Klhdc7a: (TS28, knock-in reporter) PMID:24194600
- Klk1b4: (TS28, RT-PCR)
- Kpna1: (TS28, RT-PCR)
- Kpna2: (TS28, RT-PCR)
- Kras: (TS28, RT-PCR)
- Kremen1: (TS28, RT-PCR) PMID:12421700
- Kremen2: (TS28, RT-PCR) PMID:12421700
- Krit1: (TS28, knock-in reporter) PMID:24194600
- Krt14: (TS28, RNA in situ) PMID:30089273; (TS28, immunohistochemistry) PMID:19937336; 4 more
- Krt17 (keratin 17): (TS28, knock-in reporter) PMID:24194600
- Krt18: (TS28, northern) PMID:8170478
- Krt19: (TS26, immunohistochemistry) PMID:19937336
- Krt5: (TS28, knock-in reporter) PMID:24194600
- Krt6: (TS28, immunohistochemistry) PMID:19937336; (TS26, immunohistochemistry) PMID:19937336; 1 more
- Krt8: (TS27, immunohistochemistry) PMID:37919421; (TS27, immunohistochemistry) PMID:19937336; 3 more
- Lalba (lactalbumin, alpha): (TS28, northern) PMID:11283268; (TS28, RT-PCR)
- Lamb3: (TS28, RT-PCR)
- Lamtor1: (TS28, knock-in reporter) PMID:24194600
- Laptm4a: (TS28, RT-PCR)
- Laptm5: (TS28, RT-PCR)
- Lasp1: (TS28, northern) PMID:9511759
- Lep: (TS28, RT-PCR)
- Lepr: (TS28, RT-PCR)
- Lgals3bp: (TS28, RT-PCR)
- Lgr5: (TS28, knock-in reporter) PMID:17934449
- Limk1: (TS28, RT-PCR)
- Lin28a: (TS28, immunohistochemistry) PMID:14643679
- Lipn: (TS28, knock-in reporter) PMID:24194600
- Lmnb1: (TS28, RT-PCR)
- Lmo4: (TS28, knock-in reporter) PMID:15805422; (TS28, immunohistochemistry) PMID:15805422
